Human parainfluenza virus 1 (C39): curated Gene Ontology annotations
Source: UniProt-GOA
Evidence codes: ISS sequence or structural similarity

symbiont-mediated suppression of host JAK-STAT cascade via inhibition of STAT1 activity (biological process, GO:0039563)
- P/V/C (Protein C): involved in, ISS
